negative regulation of vascular associated smooth muscle cell proliferation
Sus scrofa, Gene Ontology annotations

Any process that stops, prevents or reduces the frequency, rate or extent of vascular smooth muscle cell proliferation.

Identifier: GO:1904706
Synonyms: down regulation of vascular smooth muscle cell proliferation; down regulation of VSMC proliferation; down-regulation of vascular smooth muscle cell proliferation; down-regulation of VSMC proliferation; downregulation of vascular smooth muscle cell proliferation; downregulation of VSMC proliferation
Parent terms: is a negative regulation of smooth muscle cell proliferation; is a regulation of vascular associated smooth muscle cell proliferation
Regulates: negatively regulates vascular associated smooth muscle cell proliferation
Aspect: biological process
Evidence codes: IEA electronic annotation; IMP mutant phenotype

Genes annotated directly (1):
- GPER1 (G protein-coupled estrogen receptor 1): involved in, IMP PMID:23840305; IEA

Genes annotated directly: involved in, IEA (9):
- ADIPOQ (adiponectin, C1Q and collagen domain containing)
- APLN (apelin)
- CDKN1A (cyclin dependent kinase inhibitor 1A)
- CNN1 (calponin 1)
- EFEMP2 (EGF containing fibulin extracellular matrix protein 2)
- IL10 (interleukin 10)
- MYOCD (myocardin)
- SOD2 (superoxide dismutase 2)
- TGFB3 (transforming growth factor beta 3)
